Gene list: endocytosis
Species: Homo sapiens
Database: Harmonizome dataset GO Biological Process Annotations 2015
Description: A vesicle-mediated transport process in which cells take up external materials or membrane constituents by the invagination of a small region of the plasma membrane to form a new membrane-bounded vesicle. (Gene Ontology, GO_0006897)
Link: http://amigo.geneontology.org/amigo/term/GO:0006897
Set type: biological process

Genes (370):
AAK1, ABCA7, ABL2, ACHE, ACKR2, ACKR3, ACKR4, ADM, ADORA1, ADORA2A, ADRB2, ADRB3, AHSG, ALB, ALOX15, AMBP, AMN, AMPH, ANKFY1, ANXA11, ANXA3, AP1S1, AP2A1, AP2A2, AP2B1,
AP2M1, AP2S1, APLP1, APOA1, APOB, APOBR, APOE, APOL1, APP, ARC, ARHGAP27, ARR3, ARRB1, ARRB2, ASGR1, ASGR2, ATP6V1H, ATP9A, ATP9B, AXL, BCL2L1, BIN1, C9orf72, CACFD1, CALCR,
CALCRL, CALR, CALY, CANX, CAP1, CAV1, CAV2, CAV3, CD14, CD163, CD163L1, CD209, CD302, CD36, CD5, CD5L, CD6, CD93, CDC42SE1, CDC42SE2, CDC7, CDK5, CEACAM4, CEBPE, CETP,
CFI, CLCN5, CLEC10A, CLEC4F, CLEC4M, CLEC9A, CLINT1, CLN3, CLTA, CLTB, CLTC, CLTCL1, CNTN2, COL1A1, COL1A2, COL3A1, COL4A1, COL4A2, COLEC11, COLEC12, CORO1A, CORO1C, CSNK1A1, CSNK1A1L, CSNK1D,
CSNK1G1, CSNK1G2, CSNK1G3, CTTN, CUBN, CXCL16, CXCL8, CXCR1, CXCR2, CYTH2, DAB2, DBNL, DENND1A, DGKD, DMBT1, DNER, DNM1, DNM1L, DNM2, DNM3, DOCK2, DPYSL2, DRD2, DRD3, EEA1,
EHD1, EHD2, EHD4, ELANE, ELMO3, ELMOD1, ELMOD2, ELMOD3, ENDOU, ENPP1, ENPP2, ENPP3, EPN1, EPN2, EPS15, EPS15L1, EQTN, ESYT2, EZR, FCHO1, FCHO2, FKBP15, FNBP1, FNBP1L, FOLR1,
FTH1, FTL, GAK, GAPVD1, GAS6, GATA2, GHR, GRB2, GRIA1, GRK2, GRK3, GRK4, HBB, HHIPL1, HIP1, HIP1R, HOOK2, HP, HPR, HPX, HRAS, HSP90AA1, HSP90B1, HSPH1, HTR1B,
HTR2B, HYOU1, ICAM5, IGF2R, ILDR1, INPPL1, IRF8, ITGAV, ITSN1, ITSN2, LDLR, LDLRAD3, LDLRAP1, LGALS3BP, LILRB1, LMBR1L, LMBRD1, LOXL2, LOXL3, LOXL4, LRP1, LRP10, LRP12, LRP1B, LRP2,
LRP3, LRP4, LRP5, LRP6, LRP8, LRPAP1, LRRK2, LRSAM1, M6PR, MAPK1, MAPK3, MAPKAPK2, MAPKAPK3, MARCHF2, MARCHF3, MARCO, MASP1, MERTK, MIB1, MICALL1, MLC1, MRC1, MRC2, MSR1, MYO1E,
MYO6, NECAP1, NECAP2, NEDD4, NLGN3, NME1, NOSTRIN, NPC1, NR1H3, OLR1, OPHN1, PACSIN1, PACSIN2, PACSIN3, PDIA6, PDLIM7, PECAM1, PGBD1, PI4KB, PICALM, PIK3C2A, PIK3CG, PIKFYVE, PIP5K1A, PIP5K1C,
PLA2R1, PLD2, PLD4, PPT1, PRG4, PRSS12, PSTPIP1, PYCARD, RAB1A, RAB22A, RAB31, RAB34, RAB5A, RAB7A, RABEP1, RABEP2, RABEPK, RABGEF1, RAMP1, RAMP2, RAMP3, RARA, RBSN, REPS1, RIN1,
RIN2, RIN3, RINL, RUBCN, RUFY1, SAA1, SBSPON, SCAMP1, SCARA3, SCARA5, SCARB1, SCARF1, SCARF2, SCFD1, SCGB3A2, SCRIB, SCYL2, SFTPD, SGIP1, SH3BP4, SH3GL1, SH3GL2, SH3GL3, SH3KBP1, SHH,
SIGLEC1, SLC11A1, SNCA, SNX1, SNX10, SNX11, SNX12, SNX17, SNX18, SNX2, SNX30, SNX32, SNX33, SNX5, SNX6, SNX7, SNX8, SNX9, SORL1, SORT1, SPARC, SSC4D, SSC5D, STAB1, STAB2,
STEAP2, STON2, SUSD2, SYNJ1, SYNRG, SYP, SYT1, SYT2, SYT5, SYT8, TFR2, TFRC, TGFBR2, TGM2, TINAG, TINAGL1, TMPRSS13, TMPRSS15, TMPRSS2, TMPRSS3, TMPRSS4, TMPRSS5, TNK2, TOM1, TRIP10,
TSC2, TUB, TULP1, TUSC2, TXNDC5, TYRO3, UBE3A, ULK1, UNC119, UNC13D, USP20, USP33, VAMP7, VAMP8, VLDLR, VRK1, VRK2, VRK3, VTN, ZFYVE9
